# Gamma-carboxylation, transport, and amino-terminal cleavage of proteins

Organism: Homo sapiens
Source: Harmonizome dataset Reactome Pathways 2024
Set type: pathway
Association: protein-pathway associations from curated pathways
Measurement: association by literature curation

Genes (11):
F9, GGCX, FURIN, F7, F2, PROS1, F10, GAS6, PROZ, PROC, BGLAP

Link: https://reactome.org/PathwayBrowser/#/R-HSA-159854
